negative regulation of cell migration involved in sprouting angiogenesis
Sus scrofa, Gene Ontology annotations

Any process that decreases the frequency, rate or extent of cell migration involved in sprouting angiogenesis. Cell migration involved in sprouting angiogenesis is the orderly movement of endothelial cells into the extracellular matrix in order to form new blood vessels contributing to the process of sprouting angiogenesis.

Identifier: GO:0090051
Parent terms: is a negative regulation of blood vessel endothelial cell migration; is a regulation of cell migration involved in sprouting angiogenesis
Regulates: negatively regulates cell migration involved in sprouting angiogenesis
Aspect: biological process
Evidence codes: IEA electronic annotation

Genes annotated directly: involved in, IEA (9):
- CARD10 (caspase recruitment domain family member 10)
- DLL4 (delta like canonical Notch ligand 4)
- HDAC5 (histone deacetylase 5)
- MEOX2 (mesenchyme homeobox 2)
- NOTCH1 (notch receptor 1)
- PDCD10 (programmed cell death 10)
- SPRED1 (sprouty related EVH1 domain containing 1)
- TBXA2R (thromboxane A2 receptor)
- THBS1 (thrombospondin 1)
